Kinase: RPS6KA5 (ribosomal protein S6 kinase A5)
Species: Homo sapiens
Database: KEA3, Cheng.KSIN library
Content: kinase-substrate interactions compiled by Cheng and colleagues

Substrates (32):
SRF, ATF1, CSRP3, TH, HLCS, BMX, RXRG, IRF3, UHMK1, KLHL25, PRKACB, H3C1, MTA1, NEUROD1, PRKCD, PPP2R5D, WNK1, H2AC13, CAMKK1, SRXN1, ELK1, RELA, ASAP2, MDM4, PRKACA,
EIF4H, ASAP3, MAPK1, HCLS1, CREB1, MCM2, XPA
